Organism: Mus musculus
Source: Enrichr library MGI Mammalian Phenotype Level 4 2024
Set type: genes associated with a phenotype
Resource: http://www.informatics.jax.org/

Genes (15):
Ankrd11, Clcn7, Col1a2, Enam, Esr1, Fgr, Ifitm5, Nlrp3, Notch2, Pdia3, Pls3, Runx3, Thra, Wwox, Zfp467

Gene list: Decreased Compact Bone Area MP:0010968
